Organism: Drosophila melanogaster
Source: FlyBase phenotype annotations (phenotypic class, or the anatomical structure affected)

Genes whose perturbation gives this phenotype (18):
- Hrs (Hepatocyte growth factor regulated tyrosine kinase substrate): Hrs<D28> (somatic clone) PMID:16530179
- Rab3-GAP (Rab3 GTPase activating protein): Rab3-GAP<MI11001> (cell autonomous, somatic clone, third instar larval stage) PMID:32248620
- Vps11 (Vacuolar protein sorting 11): Vps11<LL06553> (larval stage) PMID:27253064
- w (white): w<1118> (increased number) PMID:31862863
- Bulli (bulli): Bulli<1-12> (third instar larval stage) PMID:32499409; Bulli<6-61> (third instar larval stage) PMID:32499409; Bulli<3-40> (third instar larval stage) PMID:32499409
- l(2)gd1 (lethal (2) giant discs 1): l(2)gd1<d7> (somatic clone) PMID:17084358; l(2)gd1<d7> PMID:23178945
- dor (deep orange): dor<4> PMID:12743107; dor<1> PMID:12743107
- Lrrk (Leucine-rich repeat kinase): Lrrk<e03680> PMID:25288684; Lrrk<unspecified> PMID:25288684
- Pcyt1 (Phosphocholine cytidylyltransferase 1): Pcyt1<299> (larval stage) PMID:14536058
- Vps35 (Vacuolar protein sorting 35): Vps35<E42> (larval stage) PMID:30176986
- rush (rush hour): rush<K48E.UAS.GFP> PMID:22160599; rush<UAS.GFP> PMID:22160599
- Sec22 (Secretory 22): Sec22<ERM1> (somatic clone) PMID:25670863
- vap (vacuolar peduncle): vap<KS67> (larval stage) PMID:30735514
- lt (light): lt<LL07138> PMID:31194677
- Rab2 (Rab2): Rab2<Δ1> (third instar larval stage) PMID:29940804; Rab2<d42> (larval stage) PMID:28483915
- car (carnation): car<1> PMID:12743107
- Ykt6 (YKT6 v-SNARE): Ykt6<C> (germline clone, oogenesis) PMID:34856414
- Vps8 (Vacuolar protein sorting 8): Vps8<1> (larval stage) PMID:27253064

Phenotype: late endosome
